# ATOH1

Organism: Mus musculus
Source: Enrichr library JASPAR PWM Mouse 2025
Set type: genes with a predicted binding motif of a transcription factor near the promoter
Resource: https://jaspar.elixir.no/

Genes (2499):
4833439L19Rik, A3galt2, Aadacl3, Aadacl4, Aars1, Aars2, Aarsd1, Abca9, Abcb10, Abcb1b, Abcb5, Abcb6, Abcd2, Abhd14a, Abhd14b, Abhd15, Abhd16a, Abhd17a, Abi2, Abl2, Acad10, Acad8, Acad9, Accs, Accsl,
Ackr2, Ackr4, Acot1, Acot11, Acox2, Acp3, Acr, Acrv1, Acsf2, Acsf3, Acsm1, Acsm4, Actl7b, Actn3, Actr3b, Actr6, Adam20, Adam28, Adamts13, Adamtsl2, Adap2, Adar, Adat3, Adck1, Adcy7,
Adgrb2, Adgrd1, Adgrf3, Adgrg4, Adgrv1, Adh7, Adm2, Adora2a, Adra2a, Adrm1, Afdn, Afg2b, Agbl2, Agk, Agxt, Ahctf1, Ahcyl2, Ahsa1, Aida, Aifm2, Aipl1, Airim, Ak1, Ak8, Akap13,
Akap3, Akap8, Akr1b1, Akr1b10, Aktip, Aldh1a1, Aldh3b2, Aldh4a1, Aldh8a1, Alg1, Alg12, Alg2, Alkbh7, Alpk3, ALPP, Alyref, Amelx, Amh, Amigo3, Amn, Amotl2, Amz2, Anapc5, Anapc7, Ang,
Angel1, Angpt4, Angptl6, Ankk1, Ankrd2, Ankrd29, Ankrd34a, Ankrd34b, Ankrd40cl, Ankrd49, Ankrd55, Ankrd6, Anks4b, Ano3, Antkmt, Antxrl, ANXA8L1, Anxa9, Aoah, Aoc1, Ap2s1, Ap3d1, Ap5s1, Apba3, Aplnr,
Apoa1, Apod, Apof, Apoh, Apol7a, Arap2, Areg, Arfgap3, Arg2, Arhgap12, Arhgap36, Arhgap40, Arhgap9, Arhgef10, Arhgef10l, Arhgef11, Arhgef16, Arhgef2, Arhgef33, Arhgef40, Arhgef7, Arl11, Arl16, Arl4d, ARMCX5-GPRASP2,
Armh2, Arrdc5, Arsj, Artn, As3mt, Asah2, Asb10, Asb13, Asb17, Asb18, Asb6, Asb9, Ascc3, Ascl3, Asdurf, Aspn, Asprv1, Atad1, Atat1, Atf6b, Atg3, Atg4a, Atg4b, Atic, Atm,
Atp11c, Atp13a3, Atp1a3, Atp1b2, Atp2c2, Atp5f1c, Atp5f1d, ATP5MGL, Atp6v0a1, Atp6v1e2, Atp6v1f, Atp8a2, Atrip, Aurkaip1, Avpr2, Awat1, Axin2, Azgp1, B3galt4, B3galt5, B3gnt4, B3gnt5, B4galt3, B4galt7, Baat,
Baiap2l2, Bbox1, Bckdha, Bcl10, Bcl11b, Bcl2a1a, Bcl2l14, Bcl2l2, Bcl9l, Bco1, Bcr, Bdkrb1, Bean1, Bend3, Best3, Bex4, Bfsp1, Bglap, Bhlha15, Bhlhe22, Bhmt, Bicc1, Birc2, Blvra, Bmp10,
Bmx, Bpifa1, Bpifa2, Bpifa3, Bpifb2, Bpifb4, Bpifc, Bpnt1, Brcc3, Brip1, Brs3, Brsk1, Bsph1, Bspry, Btk, Btnl2, Bub1b, BUB1B-PAK6, C1d, C1qtnf1, C1qtnf2, C1ra, C1rl, C2cd4d, Ca1,
Ca13, Cabyr, Cacna1c, Cacna1f, Cacnb3, Cacng3, Cacng5, Calcoco2, Cald1, Calhm2, Calml3, CALML5, Caly, Camk1, Camk1d, Camk2n1, Camk4, Camkmt, Camsap2, Camsap3, Capn6, Capn8, Capns2, Card19, Card9,
Casc3, Casp12, Casp14, Casp6, Casp7, Casp9, Catspere1, Catsperg2, Cbln4, Cbr1, Cby3, Ccbe1, Ccdc116, Ccdc126, Ccdc17, Ccdc180, Ccdc182, Ccdc187, Ccdc188, Ccdc190, Ccdc200, Ccdc201, Ccdc30, Ccdc57, Ccdc62,
Ccdc71l, Ccdc78, Ccdc80, Ccdc93, Ccl11, Ccl19, CCL21, CCL23, Ccl27a, Ccl28, Ccl3, Ccl8, Ccm2, Ccn3, Ccn5, Ccnd3, Ccndbp1, Ccni, Ccr3, Ccr5, Ccr8, Cct6b, Cd164, Cd19, Cd1d1,
Cd200r1, Cd209a, Cd209b, Cd244a, Cd300c, Cd300lf, Cd300lg, Cd34, Cd3d, Cd3e, Cd48, Cd59a, Cd69, Cd79a, Cd83, Cdc16, Cdc20b, Cdc34, Cdc42bpg, Cdc5l, Cdh15, Cdh17, Cdh19, Cdh26, Cdhr1,
Cdk10, Cdk15, Cdk2ap1, Cdk3, Cdk5rap1, Cdkal1, Cdpf1, Cdrt4, CDY2A, CEACAM21, Cebpz, Celf2, Cemip, Cenpt, Cep131, Cep135, Cep57l1, Cep78, Cercam, Cerkl, Cers1, Ces1g, CES2, Cfap126, Cfap263,
Cfap70, Cfap97d1, CFC1B, Cftr, Cgref1, Ch25h, Chchd10, Chchd4, CHD9NB, Chgb, Chia1, Chit1, Chl1, Chodl, Chpf2, Chrm4, Chrna4, Chrna6, Ciao1, Ciao3, Cic, Ciita, Cimap1d, Cimip1, Cimip6,
Cimip7, Ciroz, CKMT1B, Cks1b, Clba1, Clcn1, Cldn10, Cldn18, Cldn20, CLDN34, Cldn4, CLEC18C, Clec1b, Clec2d, CLEC4C, Clec4d, Clk4, Clnk, Clpp, Clptm1l, Clrn1, Clstn3, Cltrn, Cma1, Cmc4,
Cmtm3, Cmtm7, Cmtr2, Cnbd1, Cnfn, Cnga1, Cnih1, Cnih2, Cnot6, Cnot6l, Cnrip1, Cntd1, Cntn1, Cntn6, Cntrl, Coa3, Cog1, Cog4, Col19a1, Col3a1, Col4a5, Col9a2, Colec11, Copa, Copz2,
Coq10b, Coro1a, Coro1b, CORO7-PAM16, Cotl1, Cox5b, Cox6a2, Cp, Cpa2, Cpa4, Cplane2, Cplx3, Cpne2, Cpsf2, Cpxcr1, Cpxm2, Crb1, Crbn, Creb3l2, Crip3, CRIPTO3, Crisp1, Crisp3, Crlf2, Crnn,
Crocc2, Crtac1, Crtam, Crx, Crybb2, Crybg2, Crygb, Crygn, Crygs, Cs, Csdc2, Csf2rb, Csn1s1, Csrp1, Csrp2, Cst3, Csta1, CT45A10, CTAG1B, Ctc1, Ctcfl, Ctnnb1, Ctps2, Ctrb1, Ctsb,
Ctse, Cubn, Cul1, Cuzd1, Cwc22, Cwf19l2, Cxcl10, Cxcl13, Cxcl3, Cxcr2, Cxcr5, Cxxc1, Cxxc5, Cyb5a, Cyfip1, Cylc1, Cylc2, Cyp17a1, CYP21A2, CYP2A7, CYP2F1, CYP2J2, CYP3A5, CYP4F12, CYP4F2,
CYP4F8, Cyp51, Cyp7b1, Cyren, Dab2ip, Dcaf8, Dcdc2c, Dchs2, Dcn, Dcp1a, Dcstamp, Dctn4, Ddi2, Ddx1, Ddx18, Ddx27, Ddx39a, Ddx47, Ddx56, Ddx59, Deaf1, Defa6, DEFB105B, DEFB113, DEFB128,
DEFB132, DEFB136, DEFB4B, Denr, Deptor, Dera, Desi2, DGCR6L, Dgke, Dgki, Dglucy, DHRS4L2, Dhrs7, Dhrs7c, Hrh2, Dlc1, Dmtf1, Dmwd, Dnaaf11, Dnaaf6, Dnaaf9, Dnah14, Dnah5, DNAH7, Dnaja4,
Dnajb13, Dnajb5, Dnajb7, Dnajc10, Dnajc18, Dnajc22, Dnajc7, Dnase2b, Dnmt3a, Dnmt3b, Dnttip2, Dok7, Dolk, Dolpp1, Dpep2, Dpep2nb, Dph3, Dph7, Dpp3, Dpyd, Dpysl2, Dram1, Dsg1a, Dtd1, Dtna,
Dusp12, Dusp15, Dusp21, Dusp28, Dusp9, DYNLT1, DYNLT2, Dynlt2b, Dynlt4, Dytn, E2f2, E2f6, E4f1, Ear3, Ebi3, Ece2, Eci2, Ect2, Eda2r, Edar, Edil3, Eef1akmt3, Eepd1, Efcab14, Efcab8,
Efemp2, Efna1, Efna4, Egf, Egfl7, Ehbp1, Ehd2, Ehf, Eid1, Eid2b, Eif1ax, Eif2d, Eif3a, Eif3b, Eif3m, Eif4a3, Eif4ebp3, Eif4g1, Elapor1, Elmod2, Elovl1, Elp2, Emb, Eml4, Enam,
Endog, Engase, Enkd1, Eno1, Enpp3, Enthd1, Entpd1, Entpd2, Entpd6, Epb42, Epcip, Epg5, Epgn, Epha3, Ephx3, Ephx4, Epn3, Epyc, Eral1, Ercc5, Ercc6, Erlin2, Ermap, Ermard, Erp27,
ERVFRD-1, Esd, Esrrg, Esyt2, Ets2, Etv3l, Eva1c, Evc2, Exoc3l2, Exosc2, Exosc4, Exosc5, Exosc9, F2rl3, Fabp1, Fabp12, Fabp5, Faim, Fam107a, Fam110a, Fam114a2, Fam120c, Fam149a, Fam151b, Fam167b,
Fam169a, Fam170b, Fam178b, Fam184b, Fam187a, FAM209B, Fam222b, Fam228a, Fam234b, FAM236B, Fam237b, Fam240a, Fam241b, Fam246a, FAM25G, Fam89b, FAM9B, Farsa, Fate1, Faxc, Fbf1, Fbll1, Fbln5, Fbxl15, Fbxl18,
Fbxl2, Fbxl22, Fbxo27, Fbxo34, Fbxo39, Fbxw20, Fcer2a, FCGR2C, Fcho1, Fcrlb, Fdcsp, Fech, Fen1, Fgf14, Fgf23, Fgf4, Flg, Fgfr1op2, Fgfrl1, Fhip1a, Fibp, Ficd, Fign, Fkbp15, FKBP1C,
Fkbp5, Flrt1, Fmo4, Fmr1nb, Fndc3b, Fndc8, Fndc9, Fnip2, Folr2, Foxj3, Foxk2, FPGT-TNNI3K, Fpr2, Frat1, FRG2C, Frmd4a, Frrs1l, Fscb, Fscn2, Fscn3, Fshb, Fsip2, Ftcd, Fth1, Ftmt,
Fuca1, Fuca2, Fuom, Fxyd1, Fxyd4, Fyco1, Fyttd1, Fzd5, G3bp1, Gabarapl1, Gabarapl2, Gabrb3, Gabrg3, Gad1, Gal3st3, Galns, Galnt18, Galnt5, Galnt9, Galp, Galr2, Gapdh, Garem2, Garin2, Garin3,
Garin4, Gatad1, Gatc, Gatd1, Gbp4, Gbp6, Gcg, Gdf2, Gdf3, Gdnf, Gfap, Gfm1, Gfra4, Ggcx, Ggt5, Ghrh, Ghrl, Gigyf1, Gimap4, Gimap6, Gimap8, Ginm1, Gja10, Gja4, Gjc3,
Gjd2, Gje1, Gkap1, Gkn1, Glipr1l1, Glmn, Glra1, Glt6d1, Glt8d2, Glyat, Glyatl3, Cycs, Gmds, Gna15, Gnat2, Gnat3, Gnb1l, Gnb3, Gngt1, Gnl2, Gnmt, Gnpnat1, Gnptab, Golga1, Golga4,
Golt1a, Gp2, Gp6, Gpatch4, Gpbar1, Gpc2, Gpcpd1, Gpn1, Gpr137, Gpr151, Gpr152, Gpr173, Gpr31, Gpr35, Gpr55, Gpr75, GPR75-ASB3, Gpr83, Gprasp3, Gpsm1, Grem2, Grhl1, Grid2ip, Grik5, Grk1,
Grn, Grxcr1, Gsdma, Gsdmc, Gsg1l2, Gsta5, Gstm1, Gstp1, Gstt4, Gstz1, Gsx2, Gtpbp3, GUCA1ANB-GUCA1A, Gyg1, Gzmb, H2ab2, H2al3, H2bc13, H4C15, Hacd2, Hacd4, Hacl2, Hagh, Hamp, Hapln2,
Haus7, Havcr1, Hba-x, HBA2, Hbq1a, Hc, Hcar1, HCAR3, Hcfc2, Hck, Heatr3, Hebp1, Hectd4, Hemgn, Hemk1, Hephl1, Herc6, Herpud1, Hes2, Hexim2, Hgd, Hgs, Hhat, Hif3a, Hinfp,
Hip1r, Hipk4, Hjurp, Hjv, HLA-DMB, HLA-DOA, HLA-DRA, Hmgcl, Hmgcs2, Hmgxb4, Hmmr, Hmx2, Hnf1a, Hnf4g, Hnrnpl, Hook2, Hoxa4, Hpcal1, Hpgds, Hpn, Hrct1, Hrnr, Hs3st1, Hs3st3a1, Hsd17b13,
Hsd17b4, Hsd17b8, Hsd3b1, Hsf1, Hsh2d, Hspb6, Htatsf1, Htr2a, Htr4, Hydin, Iars1, Icos, Idi2, Ids, Ifi211, Ifit1bl2, Ifitm10, Ifna7, Ifrd2, Ift80, Igdcc3, Igfbp5, IGFL4, Igip, Igsf1,
Igsf10, Igsf8, Iho1, Il11ra1, Il13, Il17f, Il17re, Il1r1, Il1rap, Il1rl1, Il20rb, Il31ra, Il36a, Il9, Ildr1, Ildr2, Impdh1, Impdh2, Impg2, Inf2, Inhca, Inka1, Ino80c, Inpp5d, Insl5,
Insrr, Insyn2a, Ints13, Ints6, Ipo5, Iqcc, Iqcf5, Iqcg, Iqcm, Iqcn, Iqgap1, Irag2, Irf2bp1, Irf9, Irgc, Irx6, Ist1, Itfg1, Itga1, Itgal, Itgam, Itgb6, Itgb7, Itih2, Itih4,
Itih6, Itm2a, Itm2c, Itprid1, Iyd, Jak3, Kank3, Kansl1, Kcna4, Kcna5, Kcnd1, Kcne3, Kcnh8, Kcnip1, Kcnip2, Kcnj10, Kcnj12, Kcnj6, Kcnj8, Kcnma1, Kcnmb1, Kcnmb3, Kcns3, Kcnu1, Kctd11,
Kctd17, Kctd4, Kdm6b, KHDC1L, KIAA2012, Kif13b, Kif1b, Kif20b, Kif2b, Kif3a, Kif3c, Kif4-ps, Kifbp, Kin, KIR2DL4, Klc1, Klc3, Klf1, Klhdc1, Klhdc8a, Klhl38, Klhl42, Klk1, Klk12, Klk14,
Klk15, Klk4, Klk5, Klk6, Klk9, Klrb1, Klrc1, Klrd1, Kmo, Kmt2a, Kptn, Krt1, Krt32, Krt40, Krt5, KRT6C, Krt71, Krtap1-4, KRTAP10-11, KRTAP13-2, KRTAP13-3, Krtap16-1, Krtap29-1, Krtap3-1, Krtap3-3,
Krtap4-1, KRTAP4-12, KRTAP4-3, KRTAP4-5, KRTAP5-11, Krtap5-2, Krtap8-1, Krtdap, Ktn1, Ky, Kynu, Lactbl1, Lamb3, Lamtor3, Lancl1, Lcat, Lce1m, Lck, Lcn10, Lcn2, Lcn8, Lcp2, Ldaf1, Ldb2, Ldb3,
Ldha, Ldhc, Ldhd, Ldlrad2, Lefty1, Leo1, Leprot, Lgals3, Lgals3bp, Lgals8, Lias, LILRB5, Lime1, LIMS3, Lingo2, Lmbr1, Lmbrd1, Lmf2, Lmnb2, Lmo3, LOC107987479, LOC112694756, LOC124905743, Lpar6, Lpin2,
Lrp5, Lrrc18, Lrrc25, Lrrc28, LRRC37A2, Lrrc3c, Lrrc59, Lrrc69, Lrrcc1, Lrriq4, Lrrn3, Lrrtm1, Lsamp, Lsm10, Lsm14a, Lsmem2, Ltbp3, Lvrn, LY6S, LY75-CD302, Ly86, Ly9, Lyar, Lyg2, Lyl1,
Lynx1, Lysmd4, Lyve1, Lyzl6, Lztr1, Lzts1, Mad2l1, Maf, Magea10, Mageb5, Mageb6-ps, MAGED4, Magi2, Magt1, Mal2, Man2a1, Map10, Map3k8, Map7d2, Mapk3, Mapk9, Marchf1, Mast3, Matcap1, Mbd3l1,
Mbd6, Mbl2, Mbnl2, Mboat1, Mc2r, Mcfd2, Mcph1, Mdfic, Mdga1, Meaf6, Med12, Med15, Med24, Med26, Mefv, Mei4, Meikin, Metap2, Metrnl, Mettl1, Mettl17, Mettl9, Mfap3, Mfap4, Mgam,
Mgam2-ps, Mgmt, Mgp, Mib1, Micall2, Mief2, Milr1, Minar2, Mkln1, Mknk2, Mlxipl, Mmachc, Mmp12, Mmp13, Mmp21, Mmp25, Mmp28, Mmp3, Mnd1, Mob2, Mocs1, Mogat1, Morc1, Mpg, Mplkip,
Mpnd, Mpzl2, Mre11a, Mrgprd, Mrgpre, Mrgprg, Mrgprx1, Mroh2b, Mroh9, Mrpl11, Mrpl17, Mrpl30, Mrpl54, Mrps15, Mrps18a, Mrps2, Mrps27, Ms4a12, Ms4a18, Ms4a5, MS4A6A, Msantd5, Msmp, Msr1, Mst1r,
Mterf1a, Mtfmt, Mtfp1, Mtg1, Mtmr6, Mtnr1a, Mto1, Mttp, Mturn, Muc13, Muc20, Muc5ac, Muc6, Mucl3, Mx1, Myb, Mycn, Myef2, Myh7, Myl12b, Mylk4, Myo15b, Myo1e, Myof, Myom2,
Myot, Myoz3, Myzap, Mzb1, MZT2B, Naalad2, Nacad, Nanos2, Nanos3, Nat14, Naxe, Ncaph2, Ncf2, Ncf4, Nckap1l, Ndc1, Ndel1, Ndst2, Ndst3, Ndufa3, Ndufab1, Ndufaf3, Ndufaf7, Ndufb11, Ndufb8,
Ndufs5, Ndufs8, Necap1, Nek4, Neurl3, Neurod1, Nfasc, Nfatc4, Nfilz, Nfkbil1, Nfu1, Nhlh1, Nhlrc4, Niban3, Nipal2, Nipsnap3a, Nkx2-5, Nlrp1a, Nlrp3, Nlrp4e, Nlrp9b, Nmd3, Nme6, Nmur1, Nnt,
Noct, Nol12, Arc, NOMO3, Nox4, Noxred1, Npat, Nprl3, Nps, Npvf, Nr1d1, Nr1d2, Nr1i2, Nr1i3, Nr2e1, Nr2f2, Nr5a1, Nrip2, Nrm, Nrsn2, Nsfl1c, Nsmce1, NT5C1B-RDH14, Ntsr2, Nudcd2,
Nudt13, Nudt19, Nup155, Nup188, Nup205, Nupr1, Nutf2, Nutm1, Nvl, Nxf2, Nxf3, Nxpe4, Nxph1, Nxph4, Oas1b, Oas2, Obp2b, Obscn, Ocrl, Ogfr, Oit3, Ola1, Olah, Olfm3, Olfm4,
Olfml2b, Olig1, OPN1MW3, Opn1sw, Oprm1, Optc, Or10a2, Or10a3, Or10ad1, OR10AG1, Or10g3, Or10g9, OR10H2, Or10j5, Or10p1, Or10q1, Or10w1, Or10x1, Or10z1, Or11h6, Or11h7, OR11L1, Or13a1, Or13c3, OR14A2,
OR14C36, OR1A2, Or1b1, OR1I1, Or1j4, Or1m1, Or1n1, Or1q1, Or1s2, Or2a14, OR2A4, Or2ag2, OR2AJ1, OR2AK2, OR2AP1, Or2at4, Or2c1, Or2d2, Or2h1, Or2k2, Or2l13, Or2t1, OR2T5, OR2T7, Or2y1,
OR4A16, Or4b1, Or4c11, Or4c12, Or4c15, OR4C16, Or4c3, OR4C45, OR4C46, OR4C5, OR4C6, Or4d1, Or4d10, Or4d2, Or4d5, Or4d6, Or4e1, Or4f17, Or4k15, Or4p4, Or4s2, OR4X2, Or51b6, OR51C1, Or51d1,
Or51e1, Or51e2, Or51f1, Or51f2, Or51i1, Or51i2, Or51q1, OR51T1, OR51V1, Or52a5, Or52e2, OR52E6, Or52h1, OR52I1, Or52j3, Or52l1, Or52n1, Or52n2, Or52n4, Or52r1, Or52w1, Or56a3, Or56a4, Or56b1, Or56b2,
OR56B4, Or5a1, OR5A2, OR5AC2, Or5al1, Or5an1, Or5as1, Or5b12, Or5b21, Or5b3, Or5d18, Or5d3, OR5F1, OR5H15, Or5k3, OR5K4, OR5L1, OR5M1, Or5m11, Or5m3, OR5P2, OR5P3, OR5T2, OR5T3, OR5W2,
Or6b1, Or6b3, Or6c1, Or6c3, Or6c6, Or6c65, Or6c76, Or6s1, Or6x1, Or6y1, OR7A17, OR7C2, OR7D4, OR7E24, OR7G1, OR7G2, OR7G3, Or8a1, Or8b12, Or8b3, Or8d1, Or8d2, OR8G3, OR8G5, OR8H3,
Or8k3, OR8K5, Or8u3, Or9i1, Orai2, Osbpl6, Osr2, Ostm1, Ostn, Otc, Otof, Otog, Otop1, Otop2, Otop3, Otos, Otub2, Otud6a, Otud7a, Ovch2, Ovgp1, Ovol3, Oxa1l, Oxct2a, Oxnad1,
Oxt, P2ry2, P2ry4, Pabir3, Pabpc6, Pabpn1, Pacrgl, Pacs2, Paip2b, Pak1ip1, Palmd, Pals1, Pals2, Pam16, Paqr7, Park7, Parn, Parp10, Parp11, Pasd1, Pate3, Pate4, Patj, Pbld1, Pcbd2,
Pcbp4, Pcca, Pcdh10, Pcdh9, Pcdha4, Pcdhac2, Pcdhb14, Pcdhb15, Pcdhb16, Pcdhb4, Pcdhb5, Pcdhb9, Pcdhga1, Pcdhga12, Pcdhga5, Pcdhga6, Pcdhgb5, Pcdhgc3, Pcdhgc4, Pcp4, Pcsk4, Pdcl3, Pde1a, Pde4b, Pde4d,
Pde4dip, Pde6b, Pdhb, Pdhx, Pdrg1, Pdzd2, Pdzk1ip1, Peak1, Pecam1, Peg3, Penk, Percc1, Perm1, Pfkfb1, Pfkm, Pfn1, Pfn3, Pgam2, Pgc, Pgcka1, Pgghg, Pgk1, Pgk2, Pgp, Phf11,
Phkg1, Phldb2, Pi15, Pi4k2b, Pign, Pigq, Pigs, Pik3c2b, Pik3r6, Pim3, Pip5kl1, Pitpnb, Pitrm1, Pkd1l2, Pkd1l3, Pknox1, Pla2g12b, Pla2g1b, Pla2g2a, Pla2g2c, Pla2g2d, Pla2g2f, Pla2g3, Pla2g4c, Plaat5,
Plac8l1, Plb1, Plcd4, Plcg1, Plcxd2, Pld3, Plekhn1, Plg, Plk5, Plod1, Plppr2, Plppr3, Plppr5, Pls3, Plscr1, Plxnb3, Pm20d1, Pmfbp1, Pmp2, Pmvk, Pnkd, Pnlip, Pnliprp2, Pnma2, Pnrc1,
Poc1a, Poldip2, Polr1a, Polr1b, Polr1e, Rbp7, Polr3k, Pomc, Pon1, Porcn, Pot1a, Potefam1, Pou6f2, PPAN-P2RY11, Ppard, Ppcs, Ppfia3, Ppil4, Ppm1b, Ppp1r16b, PPP1R2B, Ppp1r9b, Ppp2r1b, Ppt1, PRAMEF7,
Prdm5, Prdm8, Prdx5, Prelid1, Prkag3, Prkcb, Prl, Prlh, Prlhr, Prmt2, Proc, Prok1, Proser3, Prpf3, Prpf39, Prpf6, Prph2, Prpsap1, Prr14, PRR23B, Prr33, Prr5l, Prss2, Prss22, Prss51,
Prss56, Psapl1, Psen2, Psmd10, Psmd11, Psmd12, Psmd2, Psors1c2, Psrc1, Pstk, Pstpip2, Ptbp1, Ptbp2, Ptcd2, Ptdss2, Ptgdr, Ptger1, Ptger2, Ptpn21, Ptpn5, Ptpra, Ptprc, Ptprcap, Ptprr, Ptprs,
Pttg1ip2, Pudp, Pvalb, Pvrig, Pwwp3b, PWWP4, Pxdn, Pxt1, Pzp2, Qrfpr, Qrich1, R3hcc1, R3hdml, Rab11fip1, Rab22a, Rab27a, Rab29, Rab34, Rab3d, Rab3gap1, Rab44, Rab7b, Rab8a, Rabl2, Rack1,
Rad17, Rad21l, Raet1e, Ramac, Ranbp3l, Rap2b, Rasal1, Rasgef1a, Rassf6, RBAK-RBAKDN, Rbbp8, Rbl1, RBMY1D, Rc3h1, Rcan1, Rcan2, Rcsd1, Rcvrn, Rd3, Rd3l, Rdh12, Rdh13, Rdh16, Rdh5, Rec114,
REG1A, REG1B, Relch, Rem2, Rep15, Repin1, Reps1, Retnlb, Rexo2, Rftn2, RGL4, Rgs1, Rgs14, Rgs18, Rgs6, Rhbdd2, Rhbg, Rheb, Rhobtb1, Rhog, Riiad1, Rimbp2, Ripk2, Rmi2, Rnase9,
RNF103-CHMP3, Rnf133, Rnf138, Zfp36, Rnf148, Rnf223, Rnf225, Rnf227, Rnf26, Rnf39, Rnf7, Romo1, Rora, Rp1l1, Rpl14, Rpl15, Rpl29, Rpl35, Rpl35a, Rpl36al, Rplp2, Rps13, Rps6ka4, Rps9, Rrp1b,
Rsad1, Rsbn1l, Rskr, Rsl24d1, RSPH3, Rspo2, Rtbdn, Rtf2, Rtl8c, Rtn2, Rubcnl, Rundc1, Runx1t1, Ruvbl1, Ruvbl2, Rxfp1, Rxrg, S100a11, S100a4, S100a5, S100a9, S100z, S1pr3, Samd4b, Samd5,
Samd7, Samm50, Sapcd1, Sapcd2, Saraf, Sart1, Saxo1, Saxo4, Saxo5, Scaf1, Scap, Cd36, Scart1, Scd1, Scel, Scg2, Scgb1a1, SCGB2A1, Scgb3a2, Scgn, Scimp, Scin, Scml4, Scn11a, Scn2b,
Scn3a, Scn8a, Sco2, Scp2d1, Scpppq1, Scyl3, Sdhb, Sdr16c5, Sdr42e1, Sdr9c7, Sec14l3, Sec16b, Sec61b, Sectm1b, Selenbp1, Selenoo, Selenop, Sema3f, Senp2, Sephs1, Septin3, SERPINA1, Serpina1f, SERPINA3, Serpina7,
Serpina9, SERPINB1, Serpinb2, SERPINB3, Serpinb6a, Spic, Serpinb7, Serpinb8, Serpinb9, Serpind1, Serpine1, Serpinh1, Sesn1, Sesn3, Aig1, Sez6l, Sf3b3, Sf3b4, Sfrp5, Sfxn1, Sgca, Sgk3, SGO2, Sgpp2, Sh2b2, Sh2d1b1,
Sh3bgrl, Sh3bp5l, Sh3tc1, Sh3yl1, Shd, Shisal2a, Shoc1, Shq1, Siae, Siral2, Sirpb1a, Skida1, Slain2, Slamf8, Slamf9, Slc10a1, Slc10a6, Slc11a1, Slc12a5, Slc13a1, Slc15a3, Slc16a5, Slc17a4, Slc19a3, Slc1a7,
Slc22a13, Slc22a2, Slc22a6, SLC22A9, Slc25a17, Slc25a18, Slc25a22, Slc25a23, Slc25a37, Slc25a39, Slc25a41, Slc26a3, Slc27a4, Slc28a2, Slc29a4, Slc2a5, Slc2a7, Slc34a3, Slc35a5, Slc35e3, Slc36a1, Slc37a1, Slc38a1, Slc38a3, Slc39a10,
Slc39a11, Slc39a5, Slc39a7, Slc48a1, Slc4a10, Slc4a4, Slc52a3, Slc5a10, Slc5a12, Slc67a2, Slc6a1, Slc6a7, Slc7a13, Slc7a14, Slc7a5, Slc9a3, Slc9a5, Slc9a7, Slc9a8, SLCO1A2, SLCO1B1, Slco2b1, Slco5a1, SLCO6A1, SLFN12L,
Slfn5, Slit3, Slitrk2, Slpi, Slu7, Smarca1, Smarcd3, Smarce1, Smim13, Smim23, Smim26, Smim29, Smim35, Smim44, Smim5, Smn1, Smtn, Smurf1, Snapc3, Sncg, Snd1, Snrk, Snrnp40, Snrpd2, Sntn,
Snx19, Snx2, Snx33, Soat2, Sohlh1, Sos1, Sostdc1, Sp8, Spaca9, Spag16, Spag4, Spam1, Sparcl1, Spata13, Spata17, SPATA31A1, SPATA31D4, SPATA31F1, Spata31h1, Spata45, Spatc1l, Spats2, Spcs3, Spdef, SPDYE21,
Spib, SPIN2B, Spink13, Spink14, Spink2, Spink4, Spink8, Spint4, Spmap2, Spmip2, Spmip6, Spmip7, Spns2, Spock2, Spon2, Spop, Sppl2a, Sprr3, Sprr4, Spry1, Spta1, Spx, Spz1, Srarp, Srp19,
Srp54a, Srp9, Srpk2, Srrm3, Ssr2, Sst, Sstr3, SSX4B, St18, ST20-MTHFS, St3gal4, St8sia1, Stag3, Stap1, Stap2, Stard3nl, Stard4, Stat4, Stat5a, Steap4, Stip1, Stk24, Stk26, Stk4, Stox2,
Stradb, Strn4, Stx19, Stxbp2, Styk1, Styx, Sucla2, Sult1b1, Sult2a1, Sult6b1, Sumo2, Susd2, Svs3a, Swap70, Syce1, Syce2, Sycp3, Synpo2, Sys1, Syt1, Sytl2, Szrd1, Taar1, TAAR8, Tac1,
Tacc2, Taco1, Taf8, Taf9, Tardbp, Tars2, TAS2R10, TAS2R13, TAS2R14, Tas2r146-ps1, TAS2R40, Tasp1, Tbc1d19, Tbc1d22b, Tbc1d23, Tbrg4, Tbxa2r, Tc2n, Tcea1, Tceal6, Tceal9, TCL1B, TCP10L, TCP11X1, Tdrkh,
Tead2, Teddm1a, Tektip1, Tektl1, Polk, Tet3, Tex13d, Tex15, Tex29, Tex44, Tex47, Tex50, Tfdp1, Tfpi, Tg, TGIF2LY, Tgm1, Tgm4, Th, Thap1, Thap2, Thbs1, Thoc2, Thoc5, Thyn1,
Tifab, Tigd3, Timeless, Tinagl1, Tipin, Tirap, Tlcd4, Tldc2, Tle7, Tlr1, Tlr4, Tlr7, Tlr9, Tm4sf19, Tm9sf4, Tmc1, Tmc3, Tmcc2, Tmed2, Tmem106a, Tmem116, Tmem127, Tmem132c, Tmem143, Tmem17,
Tmem171, Tmem179b, Tmem181a, Tmem184a, TMEM191B, Tmem200c, Tmem204, Tmem215, Tmem230, Tmem238l, Tmem242, Tmem250, Tmem252, Tmem258, Tmem26, Tmem270, Tmem45a, Tmem52b, Tmem62, Tmem74b, Tmem80, Tmem9, Tmem91, Tmod1, Tmpo,
Tmprss11a, Tmprss6, Tmt1a, Tnfaip2, Tnfaip6, Tnfaip8l1, Tnfrsf1a, Tnfrsf9, Tnfsf13b, Tnip1, Tnni3, Tnp2, Tomm20, Tomm40l, Top3b, Tpcn2, Tpgs1, Tph1, Tpsb2, Tpsg1, Tpte, Traf3, Trak2, Tram2, Trappc5,
Trappc6b, Trarg1, Treml1, Treml4, Triap1, Trim21, TRIM22, Trim26, Trim31, Trim40, Trim5, Trim50, TRIM6-TRIM34, Trim65, Trim7, Trmo, Trmu, Troap, Trp53inp2, Trp53rkb, Trpc5os, Trpm5, Trpm8, Trpv6, Tsfm,
Tshz2, Tspan10, Tspan13, Tspan32, Tspan9, TSSK1B, Ttc13, Ttc28, Ttc29, Ttc36, Ttf1, Ttll1, Ttll2, Ttll6, Ttll9, Ttpa, Ttpal, Ttr, Tuba8, Tufm, Twnk, Txn2, Txndc2, Tyro3, Tyrp1,
Uba7, Ubac1, Ubd, Ube2a, Ube2s, Ube2z, Ube3c, Ubl4b, Ubl5, Ubqlnl, Ubr1, Ubtfl1, Uchl1, Uchl3, Uckl1, Ucma, Ufl1, Ugt1a1, UGT1A3, Ugt1a6a, Ugt1a7c, Ugt2a2, Ugt3a2, Unc13d, Unc45a,
Unc79, Unc93a, Uqcc2, Uqcrc1, Urm1, Ush1g, Uso1, Usp11, Usp18, Usp24, Usp29, Usp30, Usp44, Usp47, Usp50, Usp51, UTP14C, Uts2b, Vac14, Vat1l, Vezf1, Vill, Vipas39, Vipr2, Vma12,
VN1R4, VN1R5, Vnn1, Vpreb1a, Vps25, Vps36, Vps41, Blm, Vsig10l, Vta1, Vti1a, Vwa2, Vwa5a, Vwa5b1, Vwa5b2, Vwc2, Vxn, Was, Wbp1, Wdfy4, Wdr11, Wdr17, Wdr20, Wdr25, Wdr35,
Wdr36, Wdr43, Wdr47, Wdr5, Wdr59, Wdr74, Wfikkn1, Wnk3, Wnt8a, Wtap, Xaf1, Xpo5, Xrcc5, Xrcc6, Ydjc, Yeats4, Yipf4, Yipf7, Ypel1, Ypel3, Ywhaz, Zbtb12, Zbtb49, Zc2hc1a, Zc3h7b,
Zcchc17, Zcchc4, Zcchc7, Zdhhc18, Zdhhc24, Zdhhc6, Zfand3, Zfc3h1, Zfp143, Zfp212, Zfp217, Zfp239, Zfp354a, Zfp37, Zfp385a, Zfp507, Zfp580, Zfp64, Zfp775, Zfp830, Zfp92, Zfpm2, Zfyve27, Zic3, Zkscan14,
Zkscan7, Zmym6, ZNF233, ZNF25, ZNF34, ZNF345, ZNF358, ZNF429, ZNF469, ZNF558, ZNF566, ZNF605, ZNF724, ZNF747, ZNF780A, ZNF845, ZNF850, ZNF892, Zpbp, Zranb2, Zswim1, Zw10, Zxdc
